Organism: Homo sapiens
Source: Harmonizome dataset CCLE Cell Line Gene Expression Profiles
Set type: cell line
Association: gene-cell line associations by differential expression of gene across cell lines
Measurement: gene expression by microarray

High expression (126):
PGAP2, MYO19, C1QTNF6, PI4K2A, LMOD3, SLC29A3, TGM2, CT62, WNT7B, SLC46A1, DAAM1, DUSP11, ZNF341, KRT13, KRABD1, LINC00485, UPK3B, SERPINF2, AATF, ARHGAP23, CALB2, PPP2R2B, ADK, HSPA14, ZNF488,
POLR1A, SRC, SCP2D1, DNAH2, ZDHHC16, PADI3, CYSRT1, MGC27382, PPP4R1, CAPZA3, HROB, SPO11, CLMB, HMOX2, NIPAL4, CLDN9, SNX29, FBXO27, RAD23B, CDC42BPG, NXT1, GJB5, RAI1, PCDH1, MRRF,
RXFP2, SPATA33, P2RY2, SPOUT1, LINC01465, LY6D, SLC2A9, PPP1R13L, GCOM1, DRD1, CSNK1G1, IVD, TP53BP1, RXRA, CTSH, LINC00475, LRRC42, INF2, FAM110A, SNCG, SURF2, EIF3J, TOM1L2, PHACTR3, AFAP1L2,
PSMF1, WDR73, CELSR1, PSMG2, SDR42E1, TCOF1, USB1, NLRP2, SLC52A3, RANGAP1, PTPMT1, BTNL2, ALOXE3, LOC100126784, S1PR5, CCNYL1, MANBAL, MGME1, HSD17B3, ANKRD2, ANKRD22, REG3A, CST6, EPN3, JMJD7,
CFAP184, SENP8, DHRS9, MTFP1, DLG5, C22orf42, DTX2P1-UPK3BP1-PMS2P11, DOK7, ARHGAP21, SPRR1B, TEFM, SLC27A4, KLK6, CARD10, PLEKHG3, DDX52, AMPD3, PTPN2, PHF19, AMBRA1, SNX33, MICALL1, HS3ST1, WNT3, POLR3H,
PCDHGA1

Low expression (142):
- SCAMP1 (secretory carrier membrane protein 1)
- ACAA1 (acetyl-CoA acyltransferase 1)
- ANKRD53 (ankyrin repeat domain 53)
- PNRC1 (proline rich nuclear receptor coactivator 1)
- OR2B3 (olfactory receptor family 2 subfamily B member 3)
- CD81 (CD81 molecule)
- FZD10 (frizzled class receptor 10)
- CCDC40 (coiled-coil domain 40 molecular ruler complex subunit)
- MIB1 (MIB E3 ubiquitin protein ligase 1)
- SSX1 (SSX family member 1)
- MYD88 (MYD88 innate immune signal transduction adaptor)
- C3orf36 (chromosome 3 putative open reading frame 36)
- SPPL2C (signal peptide peptidase like 2C)
- SWT1 (SWT1 RNA endoribonuclease homolog)
- LOC100128554
- KANSL3 (KAT8 regulatory NSL complex subunit 3)
- GRM8 (glutamate metabotropic receptor 8)
- ZNF354A (zinc finger protein 354A)
- IAPP (islet amyloid polypeptide)
- TRIM36 (tripartite motif containing 36)
- PTAR1 (protein prenyltransferase alpha subunit repeat containing 1)
- FRS3 (fibroblast growth factor receptor substrate 3)
- C2CD2 (C2 calcium dependent domain containing 2)
- LINC03122 (long independently transcribed non-coding RNA 3122)
- GET1 (guided entry of tail-anchored proteins factor 1)
- AMELY (amelogenin Y-linked)
- FOXE3 (forkhead box E3)
- APOC3 (apolipoprotein C3)
- ZNF430 (zinc finger protein 430)
- SMAD4 (SMAD family member 4)
- PRAMEF12 (PRAME family member 12)
- WDR48 (WD repeat domain 48)
- NELL1 (neural EGFL like 1)
- KDM6A (lysine demethylase 6A)
- CDK19 (cyclin dependent kinase 19)
- PHF21A (PHD finger protein 21A)
- SLC26A8 (solute carrier family 26 member 8)
- PLD5 (phospholipase D family member 5)
- IFNAR2 (interferon alpha and beta receptor subunit 2)
- KLF13 (KLF transcription factor 13)
- CYP2R1 (cytochrome P450 family 2 subfamily R member 1)
- BRPF1 (bromodomain and PHD finger containing 1)
- CD300A (CD300a molecule)
- NATD1 (N-acetyltransferase domain containing 1)
- ZMYND12 (zinc finger MYND-type containing 12)
- CREB3L1 (cAMP responsive element binding protein 3 like 1)
- LOC100286922 (DnaJ heat shock protein family (Hsp40) member B3 pseudogene)
- ZNF91 (zinc finger protein 91)
- MKKS (MKKS centrosomal shuttling protein)
- ORM1 (orosomucoid 1)
- CHST1 (carbohydrate sulfotransferase 1)
- STARD8 (StAR related lipid transfer domain containing 8)
- TTLL1 (TTL family tubulin polyglutamylase complex subunit L1)
- INSYN2A (inhibitory synaptic factor 2A)
- HGSNAT (heparan-alpha-glucosaminide N-acetyltransferase)
- HPD (4-hydroxyphenylpyruvate dioxygenase)
- ZNF660 (zinc finger protein 660)
- DYRK1A (dual specificity tyrosine phosphorylation regulated kinase 1A)
- C6orf62 (chromosome 6 open reading frame 62)
- CRYBA2 (crystallin beta A2)
- BRWD1 (bromodomain and WD repeat domain containing 1)
- LAMB4 (laminin subunit beta 4)
- GPR15LG (G protein-coupled receptor 15 ligand)
- TNFRSF10B (TNF receptor superfamily member 10b)
- RETREG2 (reticulophagy regulator family member 2)
- TP53INP1 (tumor protein p53 inducible nuclear protein 1)
- ANO4 (anoctamin 4)
- FAM120B (family with sequence similarity 120 member B)
- SKIC2 (SKI2 subunit of superkiller complex)
- DEAF1 (DEAF1 transcription factor)
- NOXRED1 (NADP dependent oxidoreductase domain containing 1)
- CATSPERE (catsper channel auxiliary subunit epsilon)
- DGKD (diacylglycerol kinase delta)
- ZNF318 (zinc finger protein 318)
- FZD9 (frizzled class receptor 9)
- GTF2H5 (general transcription factor IIH subunit 5)
- EPHA6 (EPH receptor A6)
- OPRL1 (opioid related nociceptin receptor 1)
- CACNG5 (calcium voltage-gated channel auxiliary subunit gamma 5)
- CALN1 (calneuron 1)
- LINC00299 (long independently transcribed non-coding RNA 299)
- MAGEB2 (MAGE family member B2)
- MXD4 (MAX dimerization protein 4)
- ZNF568 (zinc finger protein 568)
- GMNC (geminin coiled-coil domain containing)
- ZSCAN30 (zinc finger and SCAN domain containing 30)
- PRAF2 (PRA1 domain family member 2)
- RB1CC1 (RB1 inducible coiled-coil 1)
- ID2 (inhibitor of DNA binding 2)
- UNK (unk zinc finger)
- FLJ40288 (Putative uncharacterized protein FLJ40288)
- SPON2 (spondin 2)
- ANKRD30BL (ankyrin repeat domain 30B like)
- NEFL (neurofilament light chain)
- SCTR (secretin receptor)
- CD3G (CD3 gamma subunit of T-cell receptor complex)
- NDST4 (N-deacetylase and N-sulfotransferase 4)
- LOC90246 (uncharacterized LOC90246)
- ZNF876P (zinc finger protein 876, pseudogene)
- ADORA3 (adenosine A3 receptor)
- FLRT1 (fibronectin leucine rich transmembrane protein 1)
- H6PD (hexose-6-phosphate dehydrogenase/glucose 1-dehydrogenase)
- KRTAP4-12 (keratin associated protein 4-12)
- CCN6 (cellular communication network factor 6)
- ARIH2OS (ARIH2 opposite strand lncRNA)
- MMP16 (matrix metallopeptidase 16)
- DCP1B (decapping mRNA 1B)
- ZBTB3 (zinc finger and BTB domain containing 3)
- BCAS3 (BCAS3 microtubule associated cell migration factor)
- ERVFRD-1 (endogenous retrovirus group FRD member 1, envelope)
- SRD5A3 (steroid 5 alpha-reductase 3)
- C1orf54 (chromosome 1 open reading frame 54)
- YJU2B (YJU2 splicing factor homolog B)
- SSR1 (signal sequence receptor subunit 1)
- KCNG2 (potassium voltage-gated channel modifier subfamily G member 2)
- STK16 (serine/threonine kinase 16)
- MTFR1L (mitochondrial fission regulator 1 like)
- CCDC167 (coiled-coil domain containing 167)
- SCGB1A1 (secretoglobin family 1A member 1)
- OTUD3 (OTU deubiquitinase 3)
- STAP1 (signal transducing adaptor family member 1)
- SLC1A4 (solute carrier family 1 member 4)
- FKBP7 (FKBP prolyl isomerase 7)
- COL10A1 (collagen type X alpha 1 chain)
- LOC100506405 (uncharacterized LOC100506405)
- KRTAP4-11 (keratin associated protein 4-11)
- SLC6A16 (solute carrier family 6 member 16)
- COPE (coat protein complex I subunit epsilon)
- VKORC1 (vitamin K epoxide reductase complex subunit 1)
- CBLN1 (cerebellin 1 precursor)
- KCTD13 (potassium channel tetramerization domain containing 13)
- TMEM37 (transmembrane protein 37)
- CALHM6 (calcium homeostasis modulator family member 6)
- PCDHA3 (protocadherin alpha 3)
- INE1 (inactivation escape 1)
- RCAN1 (regulator of calcineurin 1)
- LGR5 (leucine rich repeat containing G protein-coupled receptor 5)
- CUTA (cutA divalent cation tolerance homolog)
- XRN1 (5'-3' exoribonuclease 1)
- OTC (ornithine transcarbamylase)
- HHAT (hedgehog acyltransferase)
- GABRA3 (gamma-aminobutyric acid type A receptor subunit alpha3)

Set: PK1
A immortal human cell line cell that has the characteristics: Human pancreatic carcinoma cell line. RCB2138 is derived from the same patient.TKG0239(Deposited from Tohoku Univ.). (Cell Line Ontology, CLO_0050105)
